Kinase: MYLK3 (myosin light chain kinase 3)
Species: Homo sapiens
Database: KEA3, HIPPIE library
Content: binding partners from HIPPIE

Interacting proteins (7):
- HSP90AA1 (heat shock protein 90 alpha family class A member 1)
- MAPK14 (mitogen-activated protein kinase 14)
- ALB (albumin)
- PICALM (phosphatidylinositol binding clathrin assembly protein)
- OBSL1 (obscurin like cytoskeletal adaptor 1)
- HSP90AB1 (heat shock protein 90 alpha family class B member 1)
- MAPK12 (mitogen-activated protein kinase 12)
